# immunodeficiency 60

Organism: Rattus norvegicus
Source: Rat Genome Database disease ontology annotations
Evidence codes: ISO sequence orthology

A combined T cell and B cell immunodeficiency characterized by variably decreased immunoglobulin production, decreased T-regulatory cells, overall impaired lymphocyte maturation, inflammatory bowel disease and recurrent sinopulmonary infections that has material basis in heterozygous mutation in the BACH2 gene on chromosome 6q15.

Genes annotated directly (1):
- Bach2 (BACH transcriptional regulator 2): ISO from OMIM; ISO from ClinVar PMID:25741868

Identifier: DOID:0111954
Synonyms: BRIDA; IMD60; immunodeficiency 60 and autoimmunity; immunodeficiency and autoimmunity, BACH2-related
Parent terms: is a autosomal dominant disease; is a combined T cell and B cell immunodeficiency
